# positive regulation of TOR signaling

Organism: Homo sapiens
Source: Gene Ontology annotations
Aspect: biological process
Evidence codes: IBA biological aspect of ancestor; IDA direct assay; IEA electronic annotation; IMP mutant phenotype; ISS sequence or structural similarity; NAS non-traceable author statement

Any process that activates or increases the frequency, rate or extent of TOR signaling.

Genes annotated directly (37):
- LAMTOR1 (late endosomal/lysosomal adaptor, MAPK and MTOR activator 1): involved in, IMP PMID:20381137; IEA
- RELN (reelin): involved in, ISS (occurs in hippocampal neuron); IEA
- LAMTOR5 (late endosomal/lysosomal adaptor, MAPK and MTOR activator 5): involved in, IMP PMID:22980980
- LIN28A (lin-28 RNA binding posttranscriptional regulator A): involved in, ISS; IEA
- RICTOR (RPTOR independent companion of MTOR complex 2): involved in, IMP PMID:15467718
- FLCN (folliculin): involved in, IDA PMID:24081491; IDA PMID:24095279; IDA PMID:31672913; IDA PMID:31704029; 2 more
- FNIP1 (folliculin interacting protein 1): involved in, IDA PMID:24081491
- WDR24 (WD repeat domain 24): involved in, IMP PMID:27166823; IEA
- XBP1 (X-box binding protein 1): involved in, IMP PMID:25190803
- HDAC3 (histone deacetylase 3): involved in, IMP PMID:25190803
- RHEB (Ras homolog, mTORC1 binding): involved in, IMP PMID:20381137; IEA
- LAMTOR3 (late endosomal/lysosomal adaptor, MAPK and MTOR activator 3): involved in, IMP PMID:20381137
- F3 (coagulation factor III, tissue factor): involved in, IMP PMID:18612547
- F7 (coagulation factor VII): involved in, IDA PMID:18612547; IEA
- RRAGA (Ras related GTP binding A): involved in, NAS PMID:20381137; IEA
- TREM2 (triggering receptor expressed on myeloid cells 2): involved in, ISS (occurs in microglial cell); IEA
- ARF5 (ARF GTPase 5): involved in, IMP PMID:36735494
- SLC38A9 (solute carrier family 38 member 9): involved in, IDA PMID:25561175; IDA PMID:25567906
- RRAGB (Ras related GTP binding B): involved in, IMP PMID:22575674
- MLST8 (MTOR associated protein MLST8): involved in, IMP PMID:15467718
- F10 (coagulation factor X): involved in, IDA PMID:18612547; IEA
- HTR6 (5-hydroxytryptamine receptor 6): involved in, IDA PMID:23027611; IEA
- CCL5 (C-C motif chemokine ligand 5): involved in, IDA PMID:18337562
- PIK3CA (phosphatidylinositol-4,5-bisphosphate 3-kinase catalytic subunit alpha): involved in, NAS (part of anoikis) PMID:23778976; NAS PMID:39788953
- KRAS (KRas proto-oncogene, GTPase): involved in, NAS PMID:39788953
- MIR199A1 (microRNA 199a-1): involved in, ISS (occurs in cardiac muscle cell)
- LAMTOR4 (late endosomal/lysosomal adaptor, MAPK and MTOR activator 4): involved in, IMP PMID:22980980; IEA; IBA
- RRAGD (Ras related GTP binding D): involved in, NAS PMID:20381137
- GOLPH3 (golgi phosphoprotein 3): involved in, IMP PMID:19553991
- SEC13 (SEC13 homolog, nuclear pore and COPII component): involved in, IBA
- TBK1 (TANK binding kinase 1): involved in, IEA
- LEP (leptin): involved in, IDA PMID:25060689
- LAMTOR2 (late endosomal/lysosomal adaptor, MAPK and MTOR activator 2): involved in, IMP PMID:20381137; IEA
- GAS6 (growth arrest specific 6): involved in, ISS; IEA
- RPTOR (regulatory associated protein of MTOR complex 1): involved in, IDA PMID:12150926; IDA PMID:18439900
- SMCR8 (SMCR8-C9orf72 complex subunit): involved in, IMP PMID:28195531
- MRAS (muscle RAS oncogene homolog): involved in, NAS PMID:39788953

Complexes and other annotated entities (2):
- KRAS-PIK3CA cellular-homeostasis regulatory complex: involved in, NAS PMID:39788953
- MRAS-PIK3CA cellular-homeostasis regulatory complex: involved in, NAS PMID:39788953

Further genes annotated to more specific terms (50):
- AKT1 (AKT serine/threonine kinase 1)
- ATP6AP1 (ATPase H+ transporting accessory protein 1)
- ATP6V0C (ATPase H+ transporting V0 subunit c)
- ATP6V0D1 (ATPase H+ transporting V0 subunit d1)
- ATP6V1A (ATPase H+ transporting V1 subunit A)
- ATP6V1D (ATPase H+ transporting V1 subunit D)
- ATP6V1E1 (ATPase H+ transporting V1 subunit E1)
- CASTOR1 (cytosolic arginine sensor for mTORC1 subunit 1)
- CLEC16A (C-type lectin domain containing 16A)
- CSNK1A1 (casein kinase 1 alpha 1)
- CTNS (cystinosin, lysosomal cystine transporter)
- CUL3 (cullin 3)
- EP300 (EP300 lysine acetyltransferase)
- FNIP2 (folliculin interacting protein 2)
- GPR137 (G protein-coupled receptor 137)
- GPR137B (G protein-coupled receptor 137B)
- GPR137C (G protein-coupled receptor 137C)
- GPR155 (G protein-coupled receptor 155)
- KLHL22 (kelch like family member 22)
- LARS1 (leucyl-tRNA synthetase 1)
- MAT2A (methionine adenosyltransferase 2A)
- MIOS (meiosis regulator for oocyte development)
- NCKAP1L (NCK associated protein 1 like)
- OGT (O-linked N-acetylglucosamine (GlcNAc) transferase)
- OTUB1 (OTU deubiquitinase, ubiquitin aldehyde binding 1)
- OTUD5 (OTU deubiquitinase 5)
- OTUD7B (OTU deubiquitinase 7B)
- PIH1D1 (PIH1 domain containing 1)
- PIM1 (Pim-1 proto-oncogene, serine/threonine kinase)
- PIP4P1 (phosphatidylinositol-4,5-bisphosphate 4-phosphatase 1)
- PRMT1 (protein arginine methyltransferase 1)
- RBX1 (ring-box 1)
- RHEBL1 (RHEB like 1)
- RNF167 (ring finger protein 167)
- RPS6KB1 (ribosomal protein S6 kinase B1)
- RRAGC (Ras related GTP binding C)
- SAMTOR (S-adenosylmethionine sensor upstream of mTORC1)
- SEH1L (SEH1 like nucleoporin)
- SESN2 (sestrin 2)
- SIK3 (SIK family kinase 3)
- SRC (SRC proto-oncogene, non-receptor tyrosine kinase)
- SRMS (src-related kinase lacking C-terminal regulatory tyrosine and N-terminal myristylation sites)
- STAMBPL1 (STAM binding protein like 1)
- SYK (spleen associated tyrosine kinase)
- USP32 (ubiquitin specific peptidase 32)
- USP4 (ubiquitin specific peptidase 4)
- USP6 (ubiquitin specific peptidase 6)
- USP9X (ubiquitin specific peptidase 9 X-linked)
- WAC (WW domain containing adaptor with coiled-coil)
- WDR59 (WD repeat domain 59)

Identifier: GO:0032008
Synonyms: positive regulation of target of rapamycin signaling pathway; positive regulation of target of rapamycin signalling pathway; positive regulation of TOR signaling pathway; positive regulation of TOR signalling pathway; up regulation of TOR signaling pathway; up-regulation of TOR signaling pathway
Parent terms: is a regulation of TOR signaling; is a positive regulation of intracellular signal transduction
Regulates: positively regulates TOR signaling
Child terms with annotated genes: positive regulation of TORC1 signaling (62); positive regulation of TORC2 signaling (8)
